# ribosomal large subunit assembly

Organism: Homo sapiens
Source: Gene Ontology annotations
Aspect: biological process
Evidence codes: IBA biological aspect of ancestor; IDA direct assay; IEA electronic annotation; IMP mutant phenotype; ISS sequence or structural similarity

The aggregation, arrangement and bonding together of constituent RNAs and proteins to form the large ribosomal subunit.

Genes annotated directly (12):
- RPL11 (ribosomal protein L11): involved in, IMP PMID:24120868
- MRM2 (mitochondrial rRNA methyltransferase 2): involved in, IBA
- MDN1 (midasin AAA ATPase 1): involved in, IDA PMID:27814492; IEA; IBA
- RPL5 (ribosomal protein L5): involved in, IMP PMID:24120868; IBA
- BRIX1 (biogenesis of ribosomes BRX1): involved in, IBA
- RPL10L (ribosomal protein L10 like): involved in, ISS
- RPF2 (ribosome production factor 2 homolog): involved in, IEA
- MRTO4 (MRT4 homolog, ribosome maturation factor): involved in, IEA
- NOP2 (NOP2 nucleolar protein): involved in, IMP PMID:24120868
- BOP1 (BOP1 ribosomal biogenesis factor): involved in, IMP PMID:24120868
- RRS1 (regulator of ribosome synthesis 1): involved in, IMP PMID:24120868
- NOP53 (NOP53 ribosome biogenesis factor): involved in, IMP PMID:24120868; IBA

Further genes annotated to more specific terms (18):
- GTPBP8 (GTP binding protein 8)
- GTPBP10 (GTP binding protein 10)
- MIEF1 (mitochondrial elongation factor 1)
- DHX30 (DExH-box helicase 30)
- NSUN2 (NOP2/Sun RNA methyltransferase 2)
- NDUFAB1 (NADH:ubiquinone oxidoreductase subunit AB1)
- MTERF4 (mitochondrial transcription termination factor 4)
- MRM3 (mitochondrial rRNA methyltransferase 3)
- EIF6 (eukaryotic translation initiation factor 6)
- FASTKD2 (FASTK mitochondrial RNA regulator 2)
- MTG2 (mitochondrial ribosome associated GTPase 2)
- MTG1 (mitochondrial ribosome associated GTPase 1)
- RCC1L (RCC1 like)
- GTPBP6 (GTP binding protein 6)
- TUFM (Tu translation elongation factor, mitochondrial)
- MALSU1 (mitochondrial assembly of ribosomal large subunit 1)
- NSUN4 (NOP2/Sun RNA methyltransferase 4)
- DDX28 (DEAD-box helicase 28)

Identifier: GO:0000027
Parent terms: is a protein-RNA complex assembly; part of ribosome assembly; part of ribosomal large subunit biogenesis
Child terms with annotated genes: assembly of large subunit precursor of preribosome (1); mitochondrial large ribosomal subunit assembly (18)
